Organism: Homo sapiens
Source: KEA3, PhosphoSitePlus 2021 library
Content: substrates from PhosphoSitePlus

Substrates (1):
- TDP2 (tyrosyl-DNA phosphodiesterase 2)

Kinase: ACVR1B (activin A receptor type 1B)
